Organism: Candida dubliniensis CD36
Source: Gene Ontology annotations
Aspect: molecular function
Evidence codes: IEA electronic annotation

Genes annotated directly: enables, IEA (19):
CAT2, CD36_23250, CEM1, CTN1, CTN3, ERG10, ERG13, FAS2, FOX3, GWT1, KGD2, LAT1, PDX1, POT1, POT1-2, SCT1, SCT2, SLC1, TAZ1

Further genes annotated to more specific terms (70):
AKR1, ARE2, BRE1, CD36_00810, CD36_02540, CD36_02980, CD36_03650, CD36_04300, CD36_06230, CD36_10900, CD36_11830, CD36_13140, CD36_16420, CD36_26160, CD36_29570, CD36_29690, CD36_31810, CD36_31960, CD36_32320, CD36_34150, CD36_34665, CD36_34910, CD36_35294, CD36_40560, CD36_41660,
CD36_42830, CD36_44910, CD36_50560, CD36_54400, CD36_60210, CD36_65200, CD36_73500, CD36_80280, CD36_82910, CD36_83750, CD36_84360, CD36_84750, CD36_84950, CD36_85260, CD36_85780, CD36_85970, CD36_87390, CIT1, ECM42, ESA1, GCN5, GNA1, HAT1, HPA2, HRT1,
HST1, LAC1, LEU4, LEU42, LRO1, LYS21, LYS22, MAA, MET2, NAT4, NAT5, NOT4, RAD18, RAD5, RAD6, RTT109, SPT10, TRY3, UBC4, UBR1

GO term: acyltransferase activity
Catalysis of the transfer of an acyl group from one compound (donor) to another (acceptor).
Identifier: GO:0016746
Synonyms: transferase activity, transferring acyl groups
Parent terms: is a transferase activity
Child terms with annotated genes: acyltransferase activity, transferring groups other than amino-acyl groups (37); aminoacyltransferase activity (34); acyltransferase activity, acyl groups converted into alkyl on transfer (5); amino acid acyltransferase activity (2)
